# regulation of purine nucleotide metabolic process

Organism: Homo sapiens
Source: Harmonizome dataset GO Biological Process Annotations 2015
Set type: biological process

Any process that modulates the frequency, rate or extent of purine nucleotide metabolic process. (Gene Ontology, GO_1900542)

Genes (165):
ABCA1, ACR, ADCY7, ADCYAP1, ADCYAP1R1, ADM, ADORA2A, ADORA2B, ADORA3, ADRA2A, ADRB1, ADRB2, ADRB3, AIPL1, AKAP12, AKAP5, AKAP6, APLP1, APOE, ATP5IF1, ATP7A, AVP, AVPR2, CALCA, CALCR,
CALCRL, CAP1, CAP2, CCR2, CEP290, CHRM1, CHRM2, CHRM3, CHRM4, CHRM5, CRH, CRHR1, CXCL10, CXCL11, CXCL9, DNAJC15, DRD1, DRD2, DRD3, DRD4, DRD5, EDN1, EDNRA, EDNRB, EGLN1,
FLCN, FSHR, FZD2, GABBR1, GABBR2, GALR1, GALR2, GALR3, GCG, GHRH, GHRHR, GIPR, GLP1R, GNAI2, GNAI3, GNAL, GNG7, GPER1, GPR161, GPR21, GPR3, GPR52, GPR65, GPR87, GRM2,
GRM3, GRM7, GRM8, GSK3A, GUCA1A, GUCA1B, GUCA1C, GUCA2A, GUCA2B, GUCY1A1, GUCY1A2, HRH1, HRH2, HRH3, HRH4, HTR1B, HTR1E, HTR4, INSL3, LHCGR, LTB4R2, MAPK7, MC1R, MC2R, MC3R,
MC4R, MC5R, MLXIPL, MRAP, MRAP2, MTNR1A, NF1, NHERF4, NOS1, NOS2, NOS3, NPFFR2, NPPC, NPR1, NPR3, NPY2R, NTRK1, NTRK2, OPRM1, OSTN, OXER1, P2RY11, P2RY13, PALM, PARK7,
PDE2A, PDE5A, PF4, PID1, PINK1, PKD2, PPARGC1A, PPIF, PRKCA, PTGIR, PTH, PTHLH, PTK2B, RACK1, RAF1, RAMP1, RAMP2, RAPGEF3, RCVRN, RLN2, RUNDC3A, RXFP2, SLC25A23, SLC25A33, SNCA,
SSTR4, TAAR1, TAAR2, TAAR5, TAAR6, TAAR8, THBS1, TIMP2, TSHR, UCN, UQCC2, VEGFA, VIP, VIPR2, WNT5A

Link: http://amigo.geneontology.org/amigo/term/GO:1900542
